cell differentiation in hindbrain (GO:0021533)
Mus musculus, miEAA, GO Annotations indirect mature

microRNAs (7):
- mmu-miR-598-3p
- mmu-miR-362-3p
- mmu-miR-329-3p
- mmu-miR-124-3p
- mmu-miR-743b-3p
- mmu-miR-743a-3p
- mmu-miR-200c-3p
